Relations of Homo sapiens SHOX in curated interaction databases, through Pathway Commons

SHOX interacts with CSNK2A1 (HPRD) [PMID 16325853]; FAAP100 (BioGRID) [PMID 33961781]; GLIS2 (IntAct/BioGRID) [PMID 32296183]; HEMK1 (IntAct/BioGRID) [PMID 32296183]; IGBP1 (IntAct/BioGRID) [PMID 32296183]; KLHDC8B (BioGRID) [PMID 33961781]; NKX2-5 (IntAct/BioGRID) [PMID 32296183]; PBX1 (BioGRID) [PMID 33961781]; PBX2 (BioGRID) [PMID 33961781]; PKNOX1 (BioGRID) [PMID 33961781]; SOX5 (IntAct) [PMID 21262861]; SOX6 (IntAct) [PMID 21262861].